Organism: Homo sapiens
Source: Harmonizome dataset GAD Gene-Disease Associations
Set type: disease
Association: gene-disease associations curated from genetic association studies
Measurement: genetic association by data aggregation from genome-wide association and other genetic association studies

Genes (12):
ANGPTL3 APOA1 APOB CELSR2 GALNT2 MLXIPL MMAB MVK PON1 PSRC1 SORT1 TRIB1

Set: lipid concentrations
disease cluster belonging to disease group metabolic (Genetic Association Database)
